# GNG5

Organism: Homo sapiens
Source: Enrichr library BioPlex 2017
Set type: proteins that physically interact with the named protein or belong to its complex
Resource: http://bioplex.hms.harvard.edu/

Genes (17):
- IER3IP1 (immediate early response 3 interacting protein 1)
- SLC6A5 (solute carrier family 6 member 5)
- PMS1 (PMS1 homolog 1, mismatch repair system component)
- GNAI2 (G protein subunit alpha i2)
- NFKBIA (NFKB inhibitor alpha)
- GNAI3 (G protein subunit alpha i3)
- DUSP22 (dual specificity phosphatase 22)
- GNB2 (G protein subunit beta 2)
- SLC25A41 (solute carrier family 25 member 41)
- SPRED2 (sprouty related EVH1 domain containing 2)
- PPP1R3C (protein phosphatase 1 regulatory subunit 3C)
- FYTTD1 (forty-two-three domain containing 1)
- FSD1 (fibronectin type III and SPRY domain containing 1)
- GNAS (GNAS complex locus)
- C1QL4 (complement C1q like 4)
- GNAI1 (G protein subunit alpha i1)
- S1PR1 (sphingosine-1-phosphate receptor 1)
